regulation of blood coagulation
Homo sapiens, Harmonizome dataset GO Biological Process Annotations 2015

Any process that modulates the frequency, rate or extent of blood coagulation. (Gene Ontology, GO_0030193)

Link: http://amigo.geneontology.org/amigo/term/GO:0030193
Set type: biological process

Genes (78):
- ADAMTS18 (ADAM metallopeptidase with thrombospondin type 1 motif 18)
- ALOX12 (arachidonate 12-lipoxygenase, 12S type)
- ANO6 (anoctamin 6)
- ANXA2 (annexin A2)
- APOE (apolipoprotein E)
- APOH (apolipoprotein H)
- ASIC2 (acid sensing ion channel subunit 2)
- C1QTNF1 (C1q and TNF related 1)
- CAV1 (caveolin 1)
- CD34 (CD34 molecule)
- CD36 (CD36 molecule (CD36 blood group))
- CLEC4M (C-type lectin domain family 4 member M)
- CPB2 (carboxypeptidase B2)
- CYP4F12 (cytochrome P450 family 4 subfamily F member 12)
- CYP4F2 (cytochrome P450 family 4 subfamily F member 2)
- DMTN (dematin actin binding protein)
- EDN1 (endothelin 1)
- ENPP4 (ectonucleotide pyrophosphatase/phosphodiesterase 4)
- F11 (coagulation factor XI)
- F12 (coagulation factor XII)
- F2 (coagulation factor II, thrombin)
- F2R (coagulation factor II thrombin receptor)
- F2RL1 (F2R like trypsin receptor 1)
- F3 (coagulation factor III, tissue factor)
- F7 (coagulation factor VII)
- FCER1G (Fc epsilon receptor Ig)
- FOXA2 (forkhead box A2)
- GP1BA (glycoprotein Ib platelet subunit alpha)
- GP5 (glycoprotein V platelet)
- HPSE (heparanase)
- HRG (histidine rich glycoprotein)
- KLKB1 (kallikrein B1)
- KNG1 (kininogen 1)
- KRT1 (keratin 1)
- LBH (LBH regulator of Wnt signaling pathway)
- LYN (LYN proto-oncogene, Src family tyrosine kinase)
- NFE2L2 (NFE2 like bZIP transcription factor 2)
- NOS3 (nitric oxide synthase 3)
- PDGFA (platelet derived growth factor subunit A)
- PDGFB (platelet derived growth factor subunit B)
- PDGFRA (platelet derived growth factor receptor alpha)
- PDPN (podoplanin)
- PLAT (plasminogen activator, tissue type)
- PLAU (plasminogen activator, urokinase)
- PLAUR (plasminogen activator, urokinase receptor)
- PLEK (pleckstrin)
- PLG (plasminogen)
- PRKCA (protein kinase C alpha)
- PRKCD (protein kinase C delta)
- PRKCQ (protein kinase C theta)
- PRKG1 (protein kinase cGMP-dependent 1)
- PROC (protein C, inactivator of coagulation factors Va and VIIIa)
- PROS1 (protein S)
- PTPRJ (protein tyrosine phosphatase receptor type J)
- SCARA5 (scavenger receptor class A member 5)
- SELP (selectin P)
- SERPINB2 (serpin family B member 2)
- SERPINC1 (serpin family C member 1)
- SERPINE1 (serpin family E member 1)
- SERPINE2 (serpin family E member 2)
- SERPINF2 (serpin family F member 2)
- SERPING1 (serpin family G member 1)
- STAB2 (stabilin 2)
- STX2 (syntaxin 2)
- STXBP5 (syntaxin binding protein 5)
- SYK (spleen associated tyrosine kinase)
- TC2N (tandem C2 domains, nuclear)
- TEC (tec protein tyrosine kinase)
- TENT5A (terminal nucleotidyltransferase 5A)
- THBD (thrombomodulin)
- THBS1 (thrombospondin 1)
- TLR4 (toll like receptor 4)
- TMPRSS6 (transmembrane serine protease 6)
- TSPAN8 (tetraspanin 8)
- UBASH3B (ubiquitin associated and SH3 domain containing B)
- USF1 (upstream transcription factor 1)
- VAV2 (vav guanine nucleotide exchange factor 2)
- VTN (vitronectin)
